Organism: Homo sapiens
Source: miEAA, miRPathDB KEGG mature

microRNAs (7):
hsa-miR-148a-3p hsa-miR-6822-5p hsa-miR-365a-3p hsa-miR-152-3p hsa-miR-146a-5p hsa-miR-204-5p hsa-miR-6750-5p

microRNA set: Graft-versus-host disease
